# positive regulation of connective tissue growth factor production (GO:0032723)

Organism: Rattus norvegicus
Source: miEAA, GO Annotations indirect mature

microRNAs (1):
rno-miR-133a-5p
